OTP (orthopedia homeobox)
Homo sapiens, ChEA3 tissue library, muscle

Content: genes co-expressed with the factor in samples of this tissue

Co-expressed genes (300):
TENT5D ACTR3BP2 CFHR4 MUC7 RP11-626K17.5 ZNF355P HTR2C RNASE9 COL6A5 RP11-1E11.2 ZNF804B GABRR3 SLC17A3 CTC-499B15.1 TMPRSS3 RP1-274L7.4 RP11-448K10.1 RP11-64C12.3 SERPINI2 ZNF101P1 ANKRD31 BNIP3P41 RP6-22P16.1 RP11-618I10.2 GK2
GXYLT1P3 SPATA31D5P CFHR5 SLCO1B1 THAP12P5 OR2H1 RP11-341D18.2 ADAM18 RP11-1134I14.2 ZNF965P ADAM2 CYLC1 SLITRK2 GABRG1 FCRL4 CHIAP2 AC105342.1 FRG2DP ADAM7 GOLGA8CP SLC15A5 SCML4 USP8P1 LRTM3 RP4-791C19.1
ZNF733P TDRD15 SALL1P1 ST18 MTND4P27 TAAR2 GALNTL5 CYP7A1 MARK2P11 ADGRG4 DCAF4L2 C18orf63 AMER2 TRPC5 RP11-59E19.3 MORC1 GS1-54N10.1 BRS3 UGT2B29P TOPAZ1 DACH2 USH2A ZNF72BP GRM5 RP11-536C10.10
CDH7 DLGAP2 ARMC3 FOXD4L5 MGAT4D MC2R AC008565.1 ABCC13 HHLA1 PCSK5 G6PC2 GRAMD4P3 AKR1B10P2 PIWIL1 SPATA16 RP11-241F15.3 OR4F17 DYNAP CLEC6A CCDC73 ANKRD20A8P SVOPL CTAGE16P ROCK1P1 EXD1
CNGB3 C1orf87 TTLL9 AE000660.4 KRTAP24-1 RP5-828K20.1 FBXO47 TCP11X2 ANKRD20A3P GOLGA8F RAD51AP2 OPRM1 CTD-2311M21.2 TAF1L ARHGAP42P1 HAUS6P2 TMPRSS11A CYSLTR1 DCDC1 RP11-191H23.1 CSMD3 LDHAL6CP BAGE2 SLCO1A2 NPB
DSG4 RP11-521C20.1 OR11A1 ST8SIA3 RP11-557C9.1 AC092646.1 GRIN2B HRG UGT8 SLC17A6 HTN1 MTCYBP15 RP13-395E19.4 RP11-545J16.1 GRID2 GRM4 LDHBP3 AOX3P TBC1D8B FSHB TMEM45A PPIAL4G GNGT1 SPC25 ELAVL4
MORC4 VN2R3P ARHGAP42P5 MTND5P27 RFX4 C1orf141 ENTHD1 SKINT1L XRCC2 RGS13 MARK2P15 UMODL1 AC125634.1 REXO1L1P ABCA13 OR4A14P CLLU1 SLC30A8 NME7 TMPRSS15 ACSM2B ANAPC1P1 CFAP65 AP002962.1 CFAP54
BLOC1S6 OFCC1 CIBAR2 RP11-166J5.1 ATP5MGL RSU1P2 GNL2P1 TCP10L3 PSMC1P13 SLC9B1P4 OSBPL9P1 MAB21L3 XKR7 RP11-574M7.1 HCFC2P1 BOD1L2 PHKBP1 KMO CTD-2014N11.2 TSEN2P1 SLC39A12 WDR87 ANKRD30BP2 AC152010.1 ANKRD36BP2
SLC9A4 ASB3 DNAH8 MIPOL1 USP17L11 GABRA1 CCDC169 RP11-698E18.1 NLRP9 PACRGL PABPC1P12 CFAP69 ASTN2 GLYATL1 GXYLT1P4 SRD5A1 DNAH7 KCNV1 TOPORSLP REDIC1 ZSCAN30 RAB6C-AS1 FTO SSX6P TMPRSS11F
HSPA8P17 MRE11P1 MGAT4C CDH9 NLRP5 KSR2 KCNU1 CCDC122 ODF2L TBC1D32 PARP15 OR6C70 HORMAD2 PCDHA4 GABRG3 SSX3 KPNA5 TEX28 SLC25A3P1 CLEC12B AC000374.1 WDPCP XKR9 SRRM4 RP11-342F21.1
RP11-234B24.5 OR5V1 CTAGE12P KLRD1 GABRG2 CDC27P1 NOS2P3 ORC4 RP11-749H20.3 CRIPTO3 C4orf36 OR5AM1P EFCAB6 DCC TRAPPC3L SULT1B1 TPTE ATP10B PLA2G4D ZNF519 ATP5F1AP10 FAM9B OR4C15 RP11-331G2.6 CYP46A1
CHST9 AC008132.13 TMEM212 VN1R7P RP11-101E19.7 ZDHHC15 NXF4 SUCLG2P4 HTN3 GPRC6A LRRK1 GNRHR2 GLIPR1L2 PIK3C2G MAGEB16 TBC1D29P TCTN1 ANKEF1 RNF17 ADH4 MOBP KYNU EPPIN UGT2A1 RP11-153M7.3
